Cell type: pvalb GABAergic interneuron, allen brain
Species: Homo sapiens
Database: Human Reference Atlas ASCT+B tables
Organ: allen brain

Gene markers (27):
- AC046195.2
- AC092422.1
- AC093765.2
- ANGPT1 (angiopoietin 1)
- ANOS1 (anosmin 1)
- ARHGAP10 (Rho GTPase activating protein 10)
- BMP6 (bone morphogenetic protein 6)
- FBN2 (fibrillin 2)
- FGFR2 (fibroblast growth factor receptor 2)
- HPSE2 (heparanase 2 (inactive))
- LINC02552 (long independently transcribed non-coding RNA 2552)
- LYPD6 (LY6/PLAUR domain containing 6)
- MEPE (matrix extracellular phosphoglycoprotein)
- MYBPC1 (myosin binding protein C1)
- MYO1B (myosin IB)
- NOS1 (nitric oxide synthase 1)
- PARD3B (par-3 family cell polarity regulator beta)
- RGS5 (regulator of G protein signaling 5)
- RPH3AL (rabphilin 3A like (without C2 domains))
- SEMA3C (semaphorin 3C)
- SULF1 (sulfatase 1)
- SVIL (supervillin)
- SYT10 (synaptotagmin 10)
- TACR1 (tachykinin receptor 1)
- TAFA4 (TAFA chemokine like family member 4)
- VAV3 (vav guanine nucleotide exchange factor 3)
- ZFPM2-AS1 (ZFPM2 antisense RNA 1)
